Set: extracellular region
Species: Saccharomyces cerevisiae
Database: YeastEnrichr library Cellular Component AutoRIF
Set type: genes linked to the term through PubMed papers that mention both

Genes (62):
ACT1 AHK1 AKL1 ALG5 BGL2 CHS2 CYK3 DBP5 FLO11 FRE1 FUR4 GAL2 GCN4 GCV3 HKR1 HOF1 HOG1 HYP2 INN1 KEX2 KSS1 LEU4 MDH1 MF(ALPHA)1 MID2
MKC7 MSN2 MTL1 NHX1 OPY2 OST1 PAN1 PBS2 PKC1 PMT4 POL32 PUS9 RAD10 RAD51 RAD52 RAD59 RAS2 RGT2 RIM101 RIO2 RPS5 SAG1 SHO1 SHU1 SLG1
SLT2 SNF3 STE11 STE2 STE50 SUC2 TOM20 UBI4 VPS25 WSC2 WSC3 YGP1
